Set: Decreased Circulating Potassium Level (MP:0005628)
Species: Mus musculus
Database: Enrichr library KOMP2 Mouse Phenotypes 2022
Set type: genes associated with a phenotype
Resource: https://www.mousephenotype.org/

Genes (30):
Dusp4, Sik3, Dll1, Stard6, Pdgfd, Ccdc57, Sms, Tigit, Gstcd, Ttll3, Ly6g6d, Ampd3, Adamts16, Pstpip1, Snx5, Grin1, Myo1g, Myl12b, Pitpnm1, Exph5, Ablim1, Pik3cg, Cdkl2, Il4i1, Il13ra2,
Brpf3, Myo6, Ak7, Cps1, Ralgapb
